Set: GOBP_MELANOCYTE_DIFFERENTIATION
Species: Homo sapiens
Database: MSigDB 2026.2.Hs, GO biological process
Description: melanocyte differentiation
Exact source: GO:0030318

Members (14):
- MEF2C (myocyte enhancer factor 2C)
- KIT (KIT proto-oncogene, receptor tyrosine kinase)
- ENPP1 (ectonucleotide pyrophosphatase/phosphodiesterase 1)
- MITF (melanocyte inducing transcription factor)
- ZEB2 (zinc finger E-box binding homeobox 2)
- SYT14P1 (synaptotagmin 14 pseudogene 1)
- LRMDA (leucine rich melanocyte differentiation associated)
- OCA2 (OCA2 melanosomal transmembrane protein)
- EDNRB (endothelin receptor type B)
- USP13 (ubiquitin specific peptidase 13)
- TYRP1 (tyrosinase related protein 1)
- CITED1 (Cbp/p300 interacting transactivator with ED-rich tail 1)
- OR51E2 (olfactory receptor family 51 subfamily E member 2)
- MREG (melanoregulin)
